familial hypercholesterolemia
Saccharomyces cerevisiae S288C, Alliance of Genome Resources disease annotations

A familial hyperlipidemia characterized by very high levels of low-density lipoprotein (LDL) and early cardiovascular disease.

Identifier: DOID:13810
Synonyms: APOA2-RELATED CONDITION; familial hyperbetalipoproteinaemia; familial hypercholesteremia; familial hypercholesterolemias; FH; FHC
Parent terms: is a Hypercholesterolemia; is a Hyperlipoproteinemia Type II
Evidence codes: IEA electronic annotation

Associated genes (5):
- PRB1 (proteinase B): implicated via orthology, IEA based on PCSK9 (Hsa)
- GUT1 (glycerol kinase): implicated via orthology, IEA based on Gk (Rno)
- RRT12 (Rrt12p): implicated via orthology, IEA based on PCSK9 (Hsa)
- YSP3 (putative subtilisin-like protease YSP3): implicated via orthology, IEA based on PCSK9 (Hsa)
- YNR064C (epoxide hydrolase): implicated via orthology, IEA based on EPHX2 (Hsa)
